# transport along microtubule

Organism: Rattus norvegicus
Source: Gene Ontology annotations
Aspect: biological process
Evidence codes: IBA biological aspect of ancestor; IDA direct assay; IEA electronic annotation; ISO sequence orthology

The movement of organelles or other particles from one location in the cell to another along microtubules, driven by motor activity.

Genes annotated directly (6):
- Dync1i1 (dynein cytoplasmic 1 intermediate chain 1): involved in, IBA
- Dync1i2 (dynein cytoplasmic 1 intermediate chain 2): involved in, IBA
- Kif1b (kinesin family member 1B): involved in, IDA PMID:19744141
- Kif3a (kinesin family member 3a): involved in, IEA
- Kifap3 (kinesin-associated protein 3): involved in, IEA
- Kifbp (kinesin family binding protein): involved in, ISO

Further genes annotated to more specific terms (186):
AABR07046707.1, Actb, Actr10, Actr1a, Agbl4, Agtpbp1, Ank3, Ap3b1, Ap3b2, Ap3d1, Ap3m1, Ap3m2, Ap3s1, Ap3s2, App, Arhgap21, Arl3, Arl8a, Arl8b, Armc10, Armcx1, Armcx2, Armcx3, Armcx6, Arrb1,
Atg16l1, Atg5, Bbs12, Bicd1, Bicd2, Bicdl2, Bloc1s1, Bloc1s2, Bloc1s3, Bloc1s4, Bloc1s5, Bloc1s6, Borcs5, Bsn, Caly, Camsap3, Capza1, Capzb, Cdc42, Cep131, Cilk1, Clip3, Cln3, Copg1, Cttn,
Daw1, Dctn1, Dctn2, Dctn3, Dctn4, Dctn5, Dctn6, Dlg2, Dst, Dtnbp1, Dync1h1, Dync2h1, Dync2i1, Dync2i2, Dync2li1, Dynll1, Dynlrb1, Dynlt2b, ENSRNOG00000062839, Flot2, Fyco1, Get4, Grk2, Hap1, Hdac6,
Hif1a, Hnrnpu, Hps1, Hsbp1, Hspa8, Hspb1, Htt, Ift122, Ift140, Ift172, Ift20, Ift25, Ift27, Ift43, Ift46, Ift52, Ift54, Ift56, Ift57, Ift70a1, Ift70a2, Ift70b, Ift74, Ift81, Kif13a,
Kif13b, Kif17, Kif1a, Kif1c, Kif21a, Kif21b, Kif28, Kif2a, Kif3b, Kif5a, Kif5b, Kif5c, Kifc1, Kifc2, Klc1, Klc2, Klc3, Lca5, Lca5l, Madd, Mak, Map1a, Map1b, Map2k1, Map6,
Mapk8ip3, Mapt, Mecp2, Mgarp, Mreg, Myo5a, Nde1, Ndel1, Nefh, Nefl, Nefm, Neto1, Nme7, Pafah1b1, Pcm1, Pex14, Prkcz, Pura, Rab17, Rab1a, Rab21, Rab27b, Rabgef1, Rabl2, Rasgrp1,
Rhot1, Rhot2, Rnf135, Rpgr, Septin9, Sfpq, Snapin, Sod1, Spag17, Spast, Spg11, Spg7, Ssna1, Ssx2ip, Stau1, Stau2, Sun1, Sun2, Sybu, Syne2, Terf2, Tmem108, Tmem201, Trak1, Trak2,
Trim46, Ttc21b, Tub, Tuba1a, Tulp3, Ubb, Uchl1, Vamp7, Wasf1, Wdr19, Wdr35

Identifier: GO:0010970
Synonyms: establishment of localization by movement along microtubule; movement along microtubule
Parent terms: is a microtubule-based movement; is a cytoskeleton-dependent intracellular transport; is a microtubule-based transport
Child terms with annotated genes: axo-dendritic transport (99); intraciliary transport (45); organelle transport along microtubule (95); protein transport along microtubule (19)
